Disease: autosomal recessive limb-girdle muscular dystrophy
Species: Xenopus laevis
Database: Alliance of Genome Resources disease annotations
Description: A limb-girdle muscular dystrophy has material basis in autosomal recessive inheritance.
Identifier: DOID:0110274
Synonyms: recessive limb-girdle muscular dystrophy
Parent terms: is a autosomal recessive disease; is a limb-girdle muscular dystrophy
Child terms with annotated genes: autosomal recessive limb-girdle muscular dystrophy type 28 (2); autosomal recessive limb-girdle muscular dystrophy type 26 (2); autosomal recessive limb-girdle muscular dystrophy type 23 (1); autosomal recessive limb-girdle muscular dystrophy type 27 (2); autosomal recessive limb-girdle muscular dystrophy type 29 (1); myofibrillar myopathy 1 (4); autosomal recessive limb-girdle muscular dystrophy type 2A (2); autosomal recessive limb-girdle muscular dystrophy type 2B (2); autosomal recessive limb-girdle muscular dystrophy type 2C (2); autosomal recessive limb-girdle muscular dystrophy type 2D (3); autosomal recessive limb-girdle muscular dystrophy type 2E (2); autosomal recessive limb-girdle muscular dystrophy type 2F (2); autosomal recessive limb-girdle muscular dystrophy type 2G (2); autosomal recessive limb-girdle muscular dystrophy type 2H (1); autosomal recessive limb-girdle muscular dystrophy type 2L (3); autosomal recessive limb-girdle muscular dystrophy type 2Q (2); autosomal recessive limb-girdle muscular dystrophy type 2S (2); autosomal recessive limb-girdle muscular dystrophy type 2Y (1); autosomal recessive limb-girdle muscular dystrophy type 2X (2); autosomal recessive limb-girdle muscular dystrophy type 2O (2); autosomal recessive limb-girdle muscular dystrophy type 2P (2); autosomal recessive limb-girdle muscular dystrophy type 2T (2); autosomal recessive limb-girdle muscular dystrophy type 2U (1); autosomal recessive limb-girdle muscular dystrophy type 2M (1); autosomal recessive limb-girdle muscular dystrophy type 2K (1); autosomal recessive limb-girdle muscular dystrophy type 2N (1); autosomal recessive limb-girdle muscular dystrophy type 2I (1); muscular dystrophy-dystroglycanopathy type B14 (2); muscular dystrophy-dystroglycanopathy type C12 (1); muscular dystrophy-dystroglycanopathy type C8 (1)
Evidence codes: IEA electronic annotation

Associated genes (1):
- pomt2.L (protein-O-mannosyltransferase 2 L homeolog): implicated via orthology, IEA based on POMT2 (Hsa)

Further genes annotated to more specific terms (47):
- ano5.L (anoctamin 5 L homeolog)
- ano5.S (anoctamin 5 S homeolog)
- capn3.L (calpain 3 L homeolog)
- capn3.S (calpain 3 S homeolog)
- crppa.L (CDP-L-ribitol pyrophosphorylase A L homeolog)
- dag1.L (dystroglycan 1 L homeolog)
- dag1.S (dystroglycan 1 S homeolog)
- des.2.L (desmin, gene 2 L homeolog)
- des.2.S (desmin, gene 2 S homeolog)
- des.L (desmin, gene 1 L homeolog)
- des.S (desmin, gene 1 S homeolog)
- fkrp.L (fukutin related protein L homeolog)
- fktn.S (fukutin S homeolog)
- gmppb.L (GDP-mannose pyrophosphorylase B L homeolog)
- gmppb.S (GDP-mannose pyrophosphorylase B S homeolog)
- hmgcr.L (3-hydroxy-3-methylglutaryl-CoA reductase L homeolog)
- hmgcr.S (3-hydroxy-3-methylglutaryl-CoA reductase S homeolog)
- jag2.L (jagged 2 L homeolog)
- jag2.S (jagged 2 S homeolog)
- lama2.L (laminin subunit alpha 2 L homeolog)
- plec.L (plectin L homeolog)
- plec.S (plectin S homeolog)
- pomgnt1.L (protein O-linked mannose N-acetylglucosaminyltransferase 1 (beta 1,2-) L homeolog)
- pomgnt1.S (protein O-linked mannose N-acetylglucosaminyltransferase 1 (beta 1,2-) S homeolog)
- pomgnt2.L (protein O-linked mannose N-acetylglucosaminyltransferase 2 (beta 1,4-) L homeolog)
- pomk.L (protein-O-mannose kinase L homeolog)
- pomt1.S (protein-O-mannosyltransferase 1 S homeolog)
- popdc1.L (popeye domain cAMP effector 1 L homeolog)
- popdc1.S (popeye domain cAMP effector 1 S homeolog)
- popdc3.L (popeye domain containing 3 L homeolog)
- popdc3.S (popeye domain containing 3 S homeolog)
- sgca.L (sarcoglycan alpha L homeolog)
- sgcb.L (sarcoglycan beta L homeolog)
- sgcb.S (sarcoglycan beta S homeolog)
- sgcd.L (sarcoglycan delta L homeolog)
- sgcd.S (sarcoglycan delta S homeolog)
- sgcg.L (sarcoglycan gamma L homeolog)
- sgcg.S (sarcoglycan gamma S homeolog)
- snupn.L (snurportin 1 L homeolog)
- tcap.L (titin-cap L homeolog)
- tcap.S (titin-cap S homeolog)
- tor1aip1.L (torsin A interacting protein 1 L homeolog)
- trappc11.L (trafficking protein particle complex subunit 11 L homeolog)
- trappc11.S (trafficking protein particle complex subunit 11 S homeolog)
- trim32.L (tripartite motif containing 32 L homeolog)
- vdr.L (vitamin D receptor L homeolog)
- vdr.S (vitamin D receptor S homeolog)
